# natural killer cell degranulation

Organism: Sus scrofa
Source: Gene Ontology annotations
Aspect: biological process
Evidence codes: IEA electronic annotation

The regulated exocytosis of secretory granules containing preformed mediators such as perforin and granzymes by a natural killer cell.

Genes annotated directly (2):
- CORO1A (coronin 1A): involved in, IEA
- VAMP7 (vesicle associated membrane protein 7): involved in, IEA

Identifier: GO:0043320
Synonyms: natural killer cell granule exocytosis; NK cell degranulation; NK cell granule exocytosis
Parent terms: is a leukocyte degranulation; part of natural killer cell activation involved in immune response; part of natural killer cell mediated cytotoxicity
